# Top 150 positive hits from GSE154783: SARS-CoV-2 CRISPR screen in Vero-E6 cells

Organism: Homo sapiens
Source: Enrichr library COVID-19 Related Gene Sets 2021
Set type: gene sets from coronavirus studies: infection signatures, host interactors and screen hits
Resource: https://maayanlab.cloud/covid19/

Genes (147):
CACNA1H, EIF4E3, SDC3, CLMN, SORL1, PROS1, FAS, TRIB2, ABLIM1, DCBLD2, RNF157, SEZ6L2, SYTL2, SLC26A7, NLGN1, CADPS2, FBXO32, F2RL1, ARRDC3, CD24, EXT1, CCDC69, COL8A1, LFNG, MYH10,
RCAN2, EPHA4, NRCAM, SAMD12, KRT80, BTG2, PDE5A, TENM3, PEG10, PELI2, STAT1, KIF21A, DSC2, NRP1, HSPA1B, FAM171B, FILIP1L, KIAA0408, PHLDA3, SMAD9, KDM3A, CNTNAP2, TSPAN33, PIGS, TGFB2,
MYH9, PLK2, SHB, LRP4, PCLO, LCN2, ADAMTS2, PMEPA1, GLDC, CDH6, COBLL1, LIFR, TMOD2, KREMEN1, EPB41L4B, ID3, LMCD1, SIK1, NEDD4L, TIMP3, PLCD3, NREP, CDS1, DSP, SHROOM2,
PHLDB2, BICC1, SH3RF3, TGFB3, ESRRG, EFNA5, PLCXD2, SLC2A1, GNAO1, ATP2B4, RNF38, ELOVL5, SULF2, CPE, BCAM, SLC29A3, EHD3, DPF2, ZNF608, EEIG2, RIMKLA, BNIP3, SCN9A, NCOA1, RAB11FIP4,
STOX2, ADD1, UBR4, EPB41L4A, NPNT, CRISPLD2, CAMK2B, CCNG1, SLC44A3, ABCA5, COBL, F11R, RIMS4, HSP90AA1, NCOA2, TNFRSF19, TRPM3, KIF13A, CLU, TP53, RNF130, ADD3, NEURL1B, HOXA9, ADAMTS9,
DSE, DGKA, SHROOM3, KMT2E, SMC6, MAP2, NRBP1, MYO1D, DAB1, VAV3, JUP, SMO, SLC46A3, TSPAN14, ANO5, PLCG2, GLG1, FRY, KLHL13, DTX4, SOS2, IGSF3

Study: GSE154783
